Organism: Homo sapiens
Source: DisGeNET, all sources
Class: Disease or Syndrome

Score 0.1 to 0.3 (11):
- PIK3R1 (phosphoinositide-3-kinase regulatory subunit 1)
- PITX2 (paired like homeodomain 2)
- CTBP1 (C-terminal binding protein 1)
- FOXC1 (forkhead box C1)
- IGF1R (insulin like growth factor 1 receptor)
- LETM1 (leucine zipper and EF-hand containing transmembrane protein 1)
- WHCR (Wolf-Hirschhorn syndrome)
- NSD2 (nuclear receptor binding SET domain protein 2)
- CPLX1 (complexin 1)
- FGFRL1 (fibroblast growth factor receptor like 1)
- ADAMTSL1 (ADAMTS like 1)

Score below 0.1, mostly text-mined (2):
COL1A1, CYP1B1

Disease: Rieger eye malformation sequence
UMLS: C3495489
